Organism: Danio rerio
Source: Alliance of Genome Resources disease annotations
Evidence codes: IEA electronic annotation

Associated genes (2):
- slc2a1a (solute carrier family 2 member 1a): implicated via orthology, IEA based on Slc2a1 (Mmu); IEA based on SLC2A1 (Hsa)
- slc2a1b (solute carrier family 2 member 1b): implicated via orthology, IEA based on Slc2a1 (Mmu); IEA based on SLC2A1 (Hsa)

Disease: glucose transporter type 1 deficiency syndrome 1
A glucose transporter type 1 deficiency syndrome characterized by infantile-onset epileptic encephalopathy associated with delayed development, acquired microcephaly, and complex movement disorders.
Identifier: DOID:0070561
Synonyms: classic glucose transporter type 1 deficiency syndrome; classic GLUT1 deficiency syndrome; classic GLUT1-DS; De Vivo disease; Encephalopathy Due To Glut1 Deficiency; GLUT1 deficiency syndrome 1
Parent terms: is a glucose transporter type 1 deficiency syndrome
